Organism: Macaca mulatta
Source: Gene Ontology annotations
Aspect: biological process
Evidence codes: IEA electronic annotation

Genes annotated directly (2):
- IRX3 (iroquois homeobox 3): involved in, IEA
- TBX5 (T-box transcription factor 5): involved in, IEA

GO term: atrioventricular bundle cell differentiation
The process in which a relatively unspecialized cell acquires the specialized structural and/or functional features of a cell of the atrioventricular bundle. These cells are specialized cardiomyocytes that transmit signals from the AV node to the cardiac Purkinje fibers.
Identifier: GO:0003167
Synonyms: AV bundle cell differentiation
Parent terms: is a His-Purkinje system cell differentiation; part of bundle of His development
